Phenotype: resistance to chemicals: increased (geldanamycin)
Species: Candida albicans SC5314
Database: Candida Genome Database phenotype annotations
Parent terms: is a resistance to chemicals: increased

Genes whose perturbation gives this phenotype (2):
- YOR1 (ATP-binding cassette transporter): overexpression, homozygous diploid, classical genetics PMID:34143207
- CDR1 (ATP-binding cassette multidrug transporter): overexpression, homozygous diploid, classical genetics PMID:34143207
